Organism: Homo sapiens
Source: Enrichr library Orphanet Augmented 2021
Set type: genes associated with a disease
Resource: http://www.orphadata.org/

Genes (101):
AGAP2, AGO4, AKNA, ANKRD44, ARHGAP26, ATG16L2, ATM, BICRAL, C10orf105, CAPN3, CARNS1, CDH23, CREBBP, CROCCP3, CSF3R, CX3CR1, CYSLTR2, DISC1, DNAH1, DNHD1, EP300, EZH1, FAM53B, FGL2, FMNL1,
FRY, GAB2, GAS7, GLT1D1, GPR155, GPRASP1, HDAC4, HECTD4, HERC1, HRH2, INPP4A, IQSEC1, ITPKB, KANSL1, KCNAB2, KIF21B, KLF13, KMT2D, KSR1, KY, LINGO3, LYST, MARF1, MAST3, MEFV,
MEGF9, MNT, MTMR3, MYO15B, MYO1F, NAIP, NCOA1, NHSL2, NLRP1, NTNG2, P2RY13, P2RY14, PCNX1, PHF21A, PLEKHM3, PLXNC1, POU6F1, PPP1R12B, PRAM1, PRDM2, PYGM, RASGRP4, RASSF2, RBM33, RIPOR2,
RTP5, SEMA4D, SIK3, SLA, SLC11A1, SLC12A6, SLC24A4, SMTNL1, SPOCK2, SSH2, STAT5B, SYNE1, SZT2, TAS2R40, TECPR2, TNRC6C, TRAPPC12, TSPOAP1, UBAP1L, WDR37, ZEB2, ZNF276, ZNF333, ZNF831, ZNF862,
ZZEF1

Set: 2q37 microdeletion syndrome ORPHA:1001
